# Pcd9 neuroblast

Organism: Drosophila melanogaster
Source: Alliance of Genome Resources curated wild-type expression

Neuroblast of the central dorsal protocerebrum (Urbach et al., 2003) that produces larval Kenyon cells that have their cell bodies in a relatively ventral, lateral cluster (Kunz et al., 2012). It also produces non-Kenyon cells (Kunz et al., 2012).

Genes expressed here (1):
- tll (tailless): (embryonic stage 10, in situ reporter) PMID:12835380; (embryonic stage 9, in situ reporter) PMID:12835380; 1 more

Identifier: FBbt:00005879
Synonyms: MBNBc neuroblast
Parent terms: is a dorsal central protocerebral neuroblast; is a neuroblast MBp
